# Tnfsf15

Organism: Mus musculus
Source: miEAA, miRTarBase mature

microRNAs (7):
- mmu-miR-297c-5p
- mmu-miR-1903
- mmu-miR-431-5p
- mmu-miR-712-5p
- mmu-miR-297a-5p
- mmu-miR-297b-5p
- mmu-miR-669e-5p
